Organism: Homo sapiens
Source: DisGeNET, curated associations
Class: Neoplastic Process

Associated genes (15):
- POU5F1 (POU class 5 homeobox 1): score 0.32; CTD; 1 papers
- KITLG (KIT ligand): score 0.31; CTD; 2 papers
- NANOG (Nanog homeobox): score 0.31; CTD; 1 papers
- BUB1B (BUB1 mitotic checkpoint serine/threonine kinase B): score 0.30; CTD; 1 papers
- CD9 (CD9 molecule): score 0.30; CTD; 1 papers
- DMRT1 (doublesex and mab-3 related transcription factor 1): score 0.30; CTD; 1 papers
- PHC1 (polyhomeotic homolog 1): score 0.30; CTD; 1 papers
- ERCC1 (ERCC excision repair 1, endonuclease non-catalytic subunit): score 0.30; CTD; 1 papers
- ERCC4 (ERCC excision repair 4, endonuclease catalytic subunit): score 0.30; CTD; 1 papers
- SCNN1A (sodium channel epithelial 1 subunit alpha): score 0.30; CTD; 1 papers
- SLC2A3 (solute carrier family 2 member 3): score 0.30; CTD; 1 papers
- TRIP13 (thyroid hormone receptor interactor 13): score 0.30; CTD; 1 papers
- GDF3 (growth differentiation factor 3): score 0.30; CTD; 1 papers
- ATF7IP (activating transcription factor 7 interacting protein): score 0.30; CTD; 1 papers
- DPPA3 (developmental pluripotency associated 3): score 0.30; CTD; 1 papers

Disease: Germ Cell Cancer
UMLS: C0740345
